Organism: Homo sapiens
Source: Probes & Drugs

Targets (4):
- EGFR (epidermal growth factor receptor): covalent; biochemical pActivity 5.7; cellular pActivity 5.25
- IGF1R (insulin like growth factor 1 receptor): biochemical pActivity 8.15
- KCNH2 (potassium voltage-gated channel subfamily H member 2): biochemical pActivity 5.25
- INSR (insulin receptor): biochemical pActivity 7.68

Compound: PD136796
